Organism: Homo sapiens
Source: miEAA, NPInter mature

microRNAs (1):
hsa-miR-106a-3p

microRNA set: RP11-314P12.2
